Organism: Homo sapiens
Source: Alliance of Genome Resources disease annotations
Evidence codes: IAGP association of genotype and phenotype

Associated genes (1):
- ALDOB (aldolase, fructose-bisphosphate B): implicated, IAGP PMID:15532022; IAGP PMID:8096362; IAGP

Disease: hereditary fructose intolerance syndrome
A carbohydrate metabolic disorder characterized by recurrent vomiting, abdominal pain, and hypoglycemia that may be fatal after introduction of fructose or sucrose to the diet that has material basis in homozygous or compound heterozygous mutation in the aldolase B gene (ALDOB) on chromosome 9q31.
Identifier: DOID:9869
Synonyms: ALDOB deficiencies; ALDOB Deficiency; ALDOB-RELATED CONDITION; aldolase B deficiencies; Aldolase B Deficiency; fructosaemia
Parent terms: is a syndrome; is a Fructose Metabolism, Inborn Errors
